Organism: Mus musculus
Source: miEAA, miRTarBase mature

microRNAs (2):
- mmu-miR-3087-3p
- mmu-miR-3470b

microRNA set: Was
